# Murray Valley encephalitis virus membrane protein M

Organism: Homo sapiens
Source: Enrichr library Virus-Host PPI P-HIPSTer 2020
Set type: human proteins that interact, or are predicted to interact, with a virus or viral protein
Resource: http://phipster.org/

Genes (10):
- DNM1 (dynamin 1)
- HBQ1 (hemoglobin subunit theta 1)
- BAG3 (BAG cochaperone 3)
- STAT3 (signal transducer and activator of transcription 3)
- SRC (SRC proto-oncogene, non-receptor tyrosine kinase)
- NPM1 (nucleophosmin 1)
- STAT1 (signal transducer and activator of transcription 1)
- APP (amyloid beta precursor protein)
- HBM (hemoglobin subunit mu)
- GRB2 (growth factor receptor bound protein 2)
